Set: positive regulation of g1/s transition of mitotic cell cycle
Species: Homo sapiens
Database: Harmonizome dataset GO Biological Process Annotations 2015
Description: Any cell cycle regulatory process that promotes the commitment of a cell from G1 to S phase of the mitotic cell cycle. (Gene Ontology, GO_1900087)
Link: http://amigo.geneontology.org/amigo/term/GO:1900087
Set type: biological process

Genes (21):
AIF1, ANKRD17, ANXA1, APEX1, CDC45, CDC6, CDK10, CUL4A, CUL4B, CYP1A1, DDX3X, KCNA5, LSM10, LSM11, MDM2, MEPCE, MTBP, PLCB1, PLRG1, PPP1R1C, UBE2E2
